Disease: amelogenesis imperfecta, IIa 1K
Species: Homo sapiens
Database: GenCC gene-disease validity submissions
Identifier: MONDO:0031084

Genes (1):
- SP6 (Sp6 transcription factor): strong (autosomal dominant, Labcorp Genetics (formerly Invitae)) PMID:18297738 PMID:32167558; strong (autosomal dominant, PanelApp Australia) PMID:18156176 PMID:18297738
